Organism: Homo sapiens
Source: Harmonizome dataset PFOCR Pathway Figure Associations 2023
Set type: pathway

Genes (8):
ATF4 ATF6 IL6 MYD88 TIRAP TLR4 TNF XBP1

Gene set: PMC3042531__F3
Regulation of Innate Immunity by signaling pathways emerging from the endoplasmic reticulum. (Pathway Figure Optical Character Recognition, )
Study: PMC3042531
Link: https://pfocr.wikipathways.org/figures/PMC3042531__F3.html
